# cholesterol O-acyltransferase activity

Organism: Danio rerio
Source: Gene Ontology annotations
Aspect: molecular function
Evidence codes: IBA biological aspect of ancestor; IDA direct assay

Catalysis of the reaction: acyl-CoA + cholesterol = a cholesterol ester + CoA.

Genes annotated directly (2):
- soat1 (sterol O-acyltransferase 1): enables, IBA
- soat2 (sterol O-acyltransferase 2): enables, IDA PMID:27936201

Identifier: GO:0034736
Synonyms: acylcoenzyme A:cholesterol O-acyltransferase activity
Parent terms: is a sterol O-acyltransferase activity
